fatty acid elongation, saturated fatty acid
Canis lupus familiaris, Gene Ontology annotations

Elongation of a saturated fatty acid chain.

Identifier: GO:0019367
Parent terms: is a fatty acid elongation
Aspect: biological process
Evidence codes: IBA biological aspect of ancestor; IEA electronic annotation

Genes annotated directly (1):
- ELOVL6 (ELOVL fatty acid elongase 6): involved in, IEA

Genes annotated directly: involved in, IEA; IBA (6):
ELOVL1, ELOVL2, ELOVL3, ELOVL4, ELOVL5, ELOVL7
